Filippi syndrome
Xenopus tropicalis, Alliance of Genome Resources disease annotations

A syndrome characterized by short stature, microcephaly, syndactyly, intellectual disability, pre- and postnatal growth failure, and facial dysmorphism that has material basis in homozygous or compound heterozygous mutation in the CKAP2L gene on chromosome 2q14.1.

Identifier: DOID:0112194
Synonyms: craniodigital syndrome-mental retardation, Scott type; craniodigital syndrome with mental retardation; FLPIS; Scott-Bryant-Graham syndrome; Scott craniodigital syndrome with mental retardation; syndactyly type I with microcephaly and mental retardation
Parent terms: is a autosomal recessive disease; is a intellectual disability; is a microcephaly; is a syndactyly; is a syndrome; is a Facies; is a Growth Disorders; is a Multiple Abnormalities
Evidence codes: IEA electronic annotation

Associated genes (1):
- ckap2l (cytoskeleton associated protein 2 like): implicated via orthology, IEA based on CKAP2L (Hsa)
